NONHSAG033254
Homo sapiens, miEAA, NPInter mature

microRNAs (2):
hsa-miR-31-5p, hsa-miR-331-3p
